Set: LOU-NH91
Species: Homo sapiens
Database: Harmonizome dataset Klijn et al., Nat. Biotechnol., 2015 Cell Line Gene Expression Profiles
Description: disease: carcinoma, squamous cell (Cell Line Ontology, CLO_0007376)
Set type: cell line
Association: gene-cell line associations by differential expression of gene across cell lines
Measurement: gene expression by RNA-seq

High expression (725):
SYT15 CHLSN LHB SAMD9 YIPF5 STAG3 SNX24 ZNF699 NPEPL1 ANKLE2 MXRA7 GPAT2 KRABD3 AJM1 SERPINE1 SAMD11 ZFAND2A MAP1LC3A FBXO44 CASTOR3P SLC22A4 TAX1BP1 DHX29 TSPAN17 FAHD2CP
MIR3936HG YKT6 ZNF783 ARSK MAN2B2 ADA FCHSD1 LIMK1 ZNF117 KLHL35 BAZ1B TENT5B TTPAL FBXL17 GOPC TNS3 TBC1D9B DPY19L2P2 FSTL3 CYP1B1 ATG12 PSTK TRIM56 FASTK SLC16A1-AS1
MN1 ELL2 MEGF6 SLC2A4RG TPM1 NT5C3B HEXB CRIM1 FBXL2 ZNF571-AS1 CABLES2 STX16-NPEPL1 PPP6R2 IFT22 DUBR C3orf18 TNIP2 ADGRB2 CCDC92 CCDC71L TTC38 KIF17 RNF216 AP3S1 HERC4
SIRT7 KLHL17 MAPK9 BMP1 ULK2 PIGG RHOBTB3 NBPF1 AP3B1 L1CAM DHRS2 TMEM248 MEIOB INTS15 PXDC1 URGCP-MRPS24 LOC100288637 GCC1 ABCA17P RFNG HIBADH COPS6 ZYX MRPS24 SLC16A8
EIF2AK4 SCN8A SPMIP4 LOC100506136 CUTA FBXO2 R3HCC1 DBNL TMEM120A SGCE ERV3-1 RP9P MIR22HG TRAPPC14 MICA RANBP17 VASN NUDT6 FKBP9 AFG2A LOC493754 SBDSP1 SLC16A3 HYI FLNC
POLR2J ZFP30 RAD50 ST7-OT4 LRWD1 RNF32-DT SYNGR3 ZFR2 LY6K IQCE POFUT1 WDR97 GNB2 ARFRP1 POLR2J3 MEI1 CALU NUDCD3 DYNC2I1 MRPL17 FHIP2B CA5BP1 TEX28 IL11 ZDHHC24
BAD BCL7C KCTD7 WDR45B POGLUT3 TESK1 TLE4 BRAT1 ZNF514 ZACN JOSD2 STAG3L4 SH2D5 SLC22A5 CIZ1 EXOC7 WNT3 HGS SMARCD3 AP5Z1 KLHDC10 GBP3 CDK20 CTSZ TAF6
AGAP3 STX2 TMX3 AMOTL2 LRRC74BNL DPYD IFT56 MOSPD3 ZNF493 TRPC4AP SEMA3C FLNA TBL2 ZNF23 VPS4A MIR22 ADCK2 ZNF420 TECPR1 KIF1C FAM229A RHBDD2 PLBD2 CRCP QSOX1
TRIM65 ZNF777 TRIP6 KIFC3 PMS2P3 TSR3 SLC4A2 TNFSF12 ZHX3 GTF2IRD1 DCBLD1 NCAPG2 SPOCD1 RNF130 ZNF578 SNX21 HSPB1 CBY3 STAG3L3 PRKAG2 ZKSCAN5 LIPE C19orf25 WTIP CEP112
ADAMTSL5 MICAL2 OPN1SW ZNF354A FAM53A ARPC1A XKR9 SLC4A3 KIAA0930 CKAP4 ANKRD13A PODNL1 KDELR2 MGAT1 DLX2 SLC36A1 MINDY4 TICAM2 PLEKHA7 FADS3 PRAF2 PHTF2 DNAI4 ABCB8 MALSU1
ARHGEF10 TMED7-TICAM2 NCOR2 PIGQ MIRLET7BHG PFN4 SYNPO ZNF655 PSMA7 LPIN3 BDNF SLC66A3 NDRG3 NMT2 MAPK8IP2 ZNF593 RGS11 EIF4H NDUFS4 PLCB4 ARRDC3-AS1 LLGL1 NBPF3 ACD UBE2H
CPLANE1 RTEL1 ZDHHC1 PSMC2 PDAP1 PSMG3 UBLCP1 F3 MTCL2 CTSH P4HA2 RNF14 RASD2 OXTR NEURL2 LOC100130027 ZDHHC18 LOC642852 CHPF2 RFLNB MAPK11 PPP1R12C MOCS2 POLR2J2 PAPSS2
CCM2 MEIOC LOC100289092 VPS37A LINC01000 PRELID3A SMKR1 MRTFA PINK1 LOC100630923 MIR4667 RASSF1 GPR137 TGFBI HSF2BP MIR1825 SERPINB6 ERBIN CEP120 LRRC45 INMT-MINDY4 SPATA25 ANKIB1 FBF1 LOC100288181
MGAT5B MAP7D2 ARL16 DPP9 SMAD5 TRPC1 ZNF432 SZT2 CFAP43 PRKRIP1 CEP131 TMED9 MIR23AHG BDNF-AS ACOT8 SLC9A7 AKIP1 MIR4653 ZNF404 RGMB CROCCP3 PKD1L1 SPDL1 GALNT11 H6PD
TYMP LOC100507507 ZNF746 LOC284600 DTWD1 C7orf25 RIC8A CCDC137 PHF20 GATD1 SLC35A4 PIGT HUS1 ZNF876P TCTN1 BCAP29 BLVRA CCN1 HDAC10 ELFN2 URGCP ERGIC3 UHMK1 METRNL TMEM209
RBAKDN VKORC1L1 LINC02693 CAV2 TNFRSF12A MED10 NR3C1 YWHAB OGFR GNA12 ALS2CL RNF207 ZC3H7B CDK5 ZNF354B EIF6 POLR2L RHEB CTSA ARFGAP1 POU6F1 TMEM222 ZNF112 CPNE7 SAP30BP
NAT9 ZCWPW1 FBXL18 DYNLRB1 SCRN1 MIR1229 PPP1R35 FAAP100 VAMP2 MTSS2 LOC100505951 TAX1BP3 GRK6 ZGPAT KRT10 COL12A1 LINC00265 ORAI2 COL5A1 CFAP221 DPY19L1 PRR11 TMEM8B DNAJC5 TGOLN2
TCTN2 GNAL RUFY1 DESI1 RNF216P1 RGS19 LINC01004 PPP1R3F PTPN23 SNTA1 CEP250 ZNF300 PDIA4 LACTB IFT54 LARP6 SNX8 GPS1 CTIF CDC42EP1 ENGASE SMC1B SLC38A10 DPH6-DT SEPTIN8
NDUFB2 CCNH MIR762 TAOK2 POP7 IRAK1 ZSCAN25 C1QL1 MMP24 SLC30A5 MYLK CROT PRDM4 NEURL1 TWSG1 ZNF621 NAA10 CUX1 PDZD4 SAMD9L LOC100652925 TMEM43 RGMB-AS1 ARF5 SLC13A3
KLHL7 LARP1 MIR671 CAV1 LAMB1 SECTM1 MAP7D1 BCL7B CD151 PLPPR2 HDAC3 INAFM1 CLPTM1L DPP9-AS1 IL32 AQP11 DNAAF5 PVRIG NRBP2 VAC14 TLCD3A GABBR1 NLGN2 ATP6V1F STAG3L2
SERINC3 INTS1 CD14 SLC46A3 DGKD MCRIP1 SORBS3 ARPIN MYLK-AS1 P2RX5-TAX1BP3 ALCAM CYTH3 ZNFX1 ZNF862 KATNAL1 PSMC5 MICALL2 LMAN2 EPHA4 PRX PABIR2 CCZ1 AZIN2 TPRA1 LIPA
ZNF566 COL7A1 C11orf68 INPP5E MAPK12 CIMIP2B ATOX1 ARL2BP ZP3 SKP1 GNAO1 PCDHB10 ERGIC1 PRECSIT BRI3 SCNN1D LOC100131655 SRI PPM1F TRAPPC1 LOC202181 SNRNP25 LOC100288778 MAFG-AS1 RBFOX2
SKIC3 MIR1914 OSER1 QTGAL DLGAP4 LOC401320 MAFK FITM2 MAP4 SEC22C SRA1 FKBP14 NPLOC4 TSPAN10 ASXL1 ZDHHC4 ARHGAP11B ZNF767P NBPF15 PMS2P5 RNF213 MATCAP2 EVI5 ARL4A BAIAP2
SELENON LRRK1 ZNF732 EDEM2 SLC30A4 PCDHGB4 GATAD1 PBX4 IL17RA VPS53 CD2BP2 STAM2 ABI3BP RAB11FIP5 ZNHIT1 LOC100506870 STMN3 TP53TG1 BRME1 TSC22D4 LOC100294362 RNF145 COG1 BCAS4 RABGEF1
SPOCK1 ZNF789 GTF2IRD2P1 UBE3C ATP6V0E2 COL18A1 RAC1 REEP3 SBDS C1R HELZ2 GADD45B ZNF517 PDLIM7 CEP104 CILP2 YTHDC2 CASP4 GPR62 SQSTM1 ANAPC11 PMS2P2 LOC100289495 ARPC1B GRIN2D
PLOD3 FAM174C HARS1 SEPTIN7 LOC100130950 CDK13 MIR647 VPS41 SLC12A9 UBE2S LMF2 PMS2P4 PROZ UQCC5 FBXW4 ELK3 ZSCAN30 CHN1 PMEPA1 MIR4658 ZNF815P DLX1 RALGAPB GSTK1 CYB561
POLR2J4 OGFRL1 SEMA4F PLEKHN1 ROMO1 PORCN PACS1 EBF4 CEP89 GPR176 PKD2 MORN4 PTCD1 PLOD2 GRIP2 VAV2 SLC44A2 TEKTIP1 MAPK8 FAM13B MIR4743 ADAMTS6 CC2D1B MIR3661 TTC12
KRT7 HDAC11 TRANK1 TRIM22 CCDC61 LOC100505991 ABCF2 NDUFB2-AS1 PPDPF MDH2 IQCH ICA1L PCLO APC2 RPS6KA4 CNTROB UCKL1-AS1 GOLGA8B PNPLA2 DDX60L SLC25A27 SEMA3B BPGM ZNF607 LRRC37A3
FRMD6 TTLL9 EPS8L2 MTG2 LOC100128653 SKA1 CHST14 BUD23 DRAP1 NSUN5 DSN1 PSMG3-AS1 ARMC10 STARD3NL SMTN CPNE2 CPNE1 NDUFAF2 HLA-L ZNF702P CHKB-DT SIL1 CDK14 ZC3HAV1L FBXW8

Low expression (843):
HBS1L, DYNC1LI1, ELF2, EAPP, RDH11, MAPK1IP1L, DEPDC1, PPP4R3A, AP5M1, MED6, NR1I3, DLST, PECR, FBXW7, TOMM40L, SNW1, NEK9, DGKA, TET1, TACC1, DNAAF2, CHURC1-FNTB, PPM1A, ALKBH1, GSTZ1,
NEMF, MAX, SLC39A9, ATXN3, ABCD4, LARP7, NGDN, FBXO34, MAML3, MPI, GSTO1, SMARCA5, MOAP1, NAA30, PSEN1, ATF7IP, RCOR1, GPR137B, MT-CO2, VCPKMT, RPL36AL, METTL14, KAT7, MBIP, RMND5A,
FNTB, ACTMAP, AP1AR, PEX6, GDF11, IVD, NPM3, SLC9B2, AHSA1, NOAZFP, SRP54, ARHGAP30, TIMM9, NAT1, EHHADH, ARF6, TLE3, SOCS4, SCD, TOX4, WDR20, NRDE2, PRORP, BAG5, LOC643072,
SLIRP-OT1, ATG14, CHD8, DDX24, TMLHE, HSP90AA4P, YY1, PAQR8, KIAA0586, GSKIP, CAPN3, SDR39U1, PLRG1, MIP, SRSF5, LOC100289511, TRMT5, BTBD7, EXOC5, MARK3, SYNJ2BP-COX16, TRAPPC6B, ABCE1, EIF2A, CIPC,
TMED10, PAPOLA, ZNF507, MPHOSPH10, COQ8A, DDX1, SOS2, TMEM253, VIPAS39, CPSF2, GATB, BAZ2B, PCBP1, KHNYN, WDR89, ARMCX3, KLHDC2, CCNK, GLRX5, RBM25, ERH, SPATC1L, PSMA6, C14orf119, ATL1,
GATAD2B, EIF2S1, TMEM184C, CPNE5, MAP2K6, DIAPH2, MNAT1, BRMS1L, USP38, RTRAF, SAV1, SPTSSA, GPBP1L1, OXA1L, TBL1XR1, NAF1, AMHR2, PSMC6, COX16, LOC148709, HCG25, CNIH1, NSUN4, SARS2, KLHL28,
TCP10L, NDRG2, ZNF516, SETD3, MRPL44, KLHDC3, ISCA2, MLLT3, THTPA, RC3H1, GNPDA2, SPRYD4, EIF4B, ZNF620, DCAF11, BDH2, ANPEP, CTC1, VPS52, FAM162A, CASP3, KLHL2, EP300, SEC24B, NUMB,
LOC100506321, VRK1, SUSD6, TIFA, MRPL45, EIF2B2, INO80D, GLMP, PPP2R5C, TNRC6B, PRMT5-AS1, RAB33B, FRAT2, MPZ, TRIB2, WNT10B, DYRK4, PPP2R5E, GMPR2, RSRC2, TINF2, SUPT16H, CREB3L4, ZFAT, DPF1,
ARFIP1, FBXO8, GSTM4, ACAD11, MTHFD1, CC2D2A, ZDHHC11, HNRNPC, GAR1, RBM23, PRMT5, ARID4A, IGBP1, SINHCAF, ANXA9, EPN3, SNPH, MIDEAS, RAD21, SYMPK, HMGN5, SESN3, RPS29, MTX2, OSTC,
PSMA3, MIR4720, RAB6B, UFSP2, GPR160, VGLL4, LIN52, ENTPD5, PRMT2IP, RDH12, EXOSC9, TLK1, PRMT9, RBM15, NLGN3, FZD5, TRIB1, AREL1, LEO1, PCBP2, BAZ1A, GEMIN2, TRMT10C, PRMT6, BFSP2,
AK4, LRR1, INPP5B, PPP1R10, USP53, TTLL5, AP4S1, CMTM8, PLK4, HDDC3, DHRS4-AS1, STRN3, FANCM, MAP3K12, CHURC1, HAS3, SPRY1, SP2, GALNT6, MXI1, CDKN2AIP, PCCB, NAA15, DLL4, RPL34,
FTH1P3, TXNIP, NKRF, CTCF, LRBA, KLHL13, LINC00999, RCC2, HOOK2, ZSCAN16, SH3BP1, THOC6, ADCK1, ALDH6A1, FIZ1, UNC5B, ADD3, PTGS1, ERG28, FBXO33, PTRHD1, PPID, DICER1, ZNF619, PMEL,
MXD1, FASTKD5, LOC100507306, NR6A1, ERO1A, AQP3, AMPD1, LTAP1, SEPHS2, KRAS, RNF168, ATP5MJ, SF3B1, CEBPZ, BCL2L2-PABPN1, RNF125, GANC, ANAPC10, HDAC8, CALM1, RASSF3, WDR25, CYB5R2, ZNF839, METTL25,
PLA2G12A, MT-TV, EPC2, RPS6KA5, ZC3H14, ZBTB1, LAPTM5, CLK2, SNORA14B, SLC25A41, TP73, EIF3H, STON2, METTL3, USP3, RAB2B, COQ6, LYSET, EXD2, ARG2, GPR68, CEP44, LARP1B, TRMT10A, MRPL52,
RANBP2, LYSMD1, NF2, CNOT2, SBNO1, FRG1, HNRNPH2, MED28, RIMKLA, EDC3, MIA2, SWSAP1, PLCL2, TMEM69, LOC100507554, ASPRV1, PIGC, MRPS28, RNF139, OTUD6B-AS1, ZFYVE26, RAD51B, INHBE, ACIN1, CD27-AS1,
MINDY1, FOS, HSP90AA1, SATB1, PDE4A, TCEAL9, RPRD1A, KCNQ4, DCAF5, IL17RB, FOXRED1, MDP1, STAG2, NAB1, SIAH2, FCGRT, ARHGAP5-AS1, CINP, RABGGTA, ANP32A, ZNF207, DHX15, ZNF740, MAD2L1, PSMA3-AS1,
RALGAPA1, MGAT2, ADD3-AS1, HAUS4, PABPN1, CHDH, STAC2, CHMP4A, SCAMP5, NAIF1, POLR3B, RASSF2, SOAT2, DUSP11, YTHDF2, TDP1, PLEKHB1, ING2, PAPOLG, HSD17B7, TET3, DMAC2L, PREX1, AS3MT, AACS,
PLCB1, ARHGAP5, LOC100127974, KLHL15, UNC79, RFX5, L2HGDH, PRDX2, TMA16, ZBTB34, THUMPD1, RPL13A, PRKD3, C14orf93, TMT1A, CCDC62, RPL36A-HNRNPH2, ICA1, TOB1, MGAT3, MTPAP, CRPPA, ZC3H11A, PELI2, CAPG,
ATG13, CNBP, IRX5, ANK3, MSMO1, MRPL48, POLE2, DDX28, SNRNP35, RHOV, CCNP, KCNN1, TMPPE, SLC35A5, EIF5, EIF1AD, PPP3R1, THRAP3, FLJ13224, KAT5, ZMYND12, AGO2, MRPL10, SCAF8, HMGB2,
ABCB7, PIK3AP1, YJU2, TRERF1, CRACD, CARD8-AS1, ABHD17B, AIF1L, FKBP3, ANKRD46, METTL25B, SLIRP, RLF, TLE6, FARS2, CCDC43, ARMC8, NEDD8-MDP1, HK2, SULT2B1, ATP6V1B1, SURF1, PPP4R3B, BCL2L11, YPEL2,
SLC25A45, TNFRSF11A, MYO7A, AMBRA1, CADPS2, CCNA2, NDUFB1, CCDC152, CCDC97, FLVCR1, INO80B, SELENOP, LCT, CAPRIN1, HECTD1, GLUL, STARD7, PRIMPOL, SNUPN, CWC22, CDHR5, MAD2L1BP, COA8, MRPL35, RPRD2,
LINC01061, EMC2, GDPGP1, GMFB, CWF19L2, CHTF8, METTL13, BORCS7-ASMT, MSL2, MGAT4A, ABHD18, ZMYND8, TET2, TTN, ZFP1, ZBTB25, ZGRF1, EEF1G, SSBP3, GFOD3P, RPS3A, SLC7A7, PNRC1, YY1AP1, SERBP1,
WARS1, GSTM2, SHROOM2, B3GNT2, LIN7C, MERTK, MBNL3, SRSF8, PPP1R13B, PDHX, ATP8B2, DHRS4, NOP53, EPOP, SMPDL3B, SETD7, ADCY4, PRCC, ZNF691, ZNF143, FAM13A, NPR1, PRPF38A, METTL17, NUP35,
PTAFR, NDUFC1, GTF3C2-AS1, GOLPH3L, PDHB, PDCD4, SRGAP3, UQCRC2, PIP4P2, HDAC5, ASF1A, ORMDL2, AMN, LOC646999, SNHG10, KANSL1L, LOC100507258, SEPTIN4, MFAP1, SASS6, NR1H3, CD27, KIF13B, RSRC1, GON7,
RREB1, FRMD4B, PTCD3, CCNT2, CELF1, ESPN, RAD21-AS1, AK7, ANO1, UBR7, RAPGEF4, LRRC37A4P, LOC100287329, EXOC6, PADI2, SLC2A3, EEF2K, RLIM, PLAG1, GAB1, PNN, LOC100507670, MTSS1, USP3-AS1, STX17-AS1,
WDR33, SREBF2, EIF3E, PGAP2, CHD7, PABPC1L, SPPL3, PRPF39, LRPPRC, RIOX1, CLPX, GRAMD1B, GTF3C2, ARLN, FTO-IT1, HEXIM2, FABP6, ZC3H4, CMA1, HNRNPU, SUPT7L, CACUL1, NUBPL, TBCCD1, BCAN,
PDCD10, IREB2, PMF1-BGLAP, SLC25A36, DHX36, ZNF410, KLC1, AUH, CFL1P1, NUDT4B, SPOP, PRDM10, ILF2, MMAA, TMX1, LOC100288846, NFYC, AKAP3, MIR4680, ITPKB, LOC100506071, RPGRIP1, CES3, CARD8, HEATR4,
RNF38, MAIP1, ZFAT-AS1, FKBPL, CHCHD10, PGF, TSLIG2, CHAC2, PLCH1, LOC100506286, MTF2, LTB4R, BRWD1, G2E3, RPE, MUTYH, NEDD8, C22orf15, SPARCL1, TTN-AS1, EIF2B5, PSMB5, TFB2M, DRD4, PHLPP1,
BAHD1, TMEM135, MYCL, SVIP, BPNT1, UQCRBP1, ZNF581, CLCN3, DORIP1, RPS26, SEL1L, ZC3H10, PPP6R3, SNORD103B, PLAGL1, PPTC7, MT-TR, PTP4A1, CA11, PTBP2, SPCS3, MISFA, FCF1, PALD1, RASAL1,
ARHGAP9, RNF31, SIN3A, SNRNP48, MAP7, NMD3, VASH2, SH3BGRL, MTHFSD, ZNF652, ATOSA, WNT4, MTX1, ZFYVE1, KCNK7, TLE2, MCCD1, KIAA1958, CCDC51, MIS18BP1, STAU2, SCARA3, ZBTB32, RPL3, BAG2,
MIR4707, HNRNPK, DCAF4, ZBTB11, LRIG1, UCK2, MDM2, SHMT2, MMRN2, BNIP1, IQCN, ECH1, DCAF12, NVL, MIR1281, TAF8, MRPS18B, IBA57, BCORL1, MGA, SYNJ2BP, ZBTB43, YEATS2, FAM117B, ZBTB6,
PSPC1, TOPORS, TMOD1, KANSL1, U2SURP, NYNRIN, CLK3, HSP90AB3P, FLVCR2, DHX9, PITPNC1, ASCC1, HSD17B4, IWS1, AKAP5, PARL, SPTY2D1, UNC5CL, SETDB1, TRAPPC6A, KANSL2, PPP1R15B, TTC16, SRSF3, TXNDC16,
SLC25A32, HNRNPA1, MIR3658, LOC100506606, C2orf15, TTF1, FGD3, SELENOI, KLHL24, HOMEZ, MBTD1, PRKCH, MND1, UFC1, MMP11, WDR18, EIF4A2, MANSC1, MGME1, QPRT, MRPL46, YLPM1, ANKRD37, KAT8, TGS1,
SLC25A4, SNAPIN, GNPNAT1, CLPB, PIPOX, NOP58, PC, ELF1, ESR2, BICRAL, DCLRE1A, ZNHIT3, FOXN3, CFAP68, NHLRC2, LIPT1, SNORD73A, FSAF1
